Organism: Homo sapiens
Source: miEAA, NPInter mature

microRNAs (10):
- hsa-miR-103a-2-5p
- hsa-miR-107
- hsa-miR-1184
- hsa-miR-16-1-3p
- hsa-miR-302c-3p
- hsa-miR-3133
- hsa-miR-3143
- hsa-miR-331-3p
- hsa-miR-425-3p
- hsa-miR-576-3p

microRNA set: SOCS2
